# N-(4-amino-2-methylphenyl)benzamide

Organism: Homo sapiens
Source: Probes & Drugs

Targets (4):
- CYP1A2 (cytochrome P450 family 1 subfamily A member 2): biochemical pActivity 5.5
- MAPT (microtubule associated protein tau): biochemical pActivity 4.55
- CYP2C19 (cytochrome P450 family 2 subfamily C member 19): biochemical pActivity 4.7
- CYP2C9 (cytochrome P450 family 2 subfamily C member 9): biochemical pActivity 7.65
